Gene set: TG(18:3(6Z,9Z,12Z)/20:1(11Z)/20:5(5Z,8Z,11Z,14Z,17Z))
Species: Homo sapiens
Database: Harmonizome dataset HMDB Metabolites of Enzymes
Link: http://www.hmdb.ca/metabolites/HMDB53009
Set type: metabolite
Association: protein-metabolite associations by manual literature curation
Measurement: association by literature curation

Genes (34):
- APOA1 (apolipoprotein A1)
- APOA4 (apolipoprotein A4)
- APOA5 (apolipoprotein A5)
- APOB (apolipoprotein B)
- APOC3 (apolipoprotein C3)
- APOE (apolipoprotein E)
- CD36 (CD36 molecule (CD36 blood group))
- CEL (carboxyl ester lipase)
- CES1 (carboxylesterase 1)
- CETP (cholesteryl ester transfer protein)
- CPT1A (carnitine palmitoyltransferase 1A)
- CPT1B (carnitine palmitoyltransferase 1B)
- CPT2 (carnitine palmitoyltransferase 2)
- DGAT1 (diacylglycerol O-acyltransferase 1)
- DGAT2 (diacylglycerol O-acyltransferase 2)
- LIPA (lipase A, lysosomal acid type)
- LIPC (lipase C, hepatic type)
- LIPE (lipase E, hormone sensitive type)
- LIPF (lipase F, gastric type)
- LIPG (lipase G, endothelial type)
- LPL (lipoprotein lipase)
- MGLL (monoglyceride lipase)
- MOGAT1 (monoacylglycerol O-acyltransferase 1)
- MOGAT2 (monoacylglycerol O-acyltransferase 2)
- MOGAT3 (monoacylglycerol O-acyltransferase 3)
- MTTP (microsomal triglyceride transfer protein)
- P4HB (prolyl 4-hydroxylase subunit beta)
- PLB1 (phospholipase B1)
- PNLIP (pancreatic lipase)
- PNLIPRP1 (pancreatic lipase related protein 1)
- PNLIPRP2 (pancreatic lipase related protein 2 (gene/pseudogene))
- PNPLA3 (patatin like domain 3, 1-acylglycerol-3-phosphate O-acyltransferase)
- PNPLA4 (patatin like domain 4, phospholipase and triacylglycerol lipase)
- SLC27A1 (solute carrier family 27 member 1)
